Autistic disorder
Homo sapiens, miEAA, MNDR precursor

microRNAs (542):
hsa-mir-1234, hsa-mir-571, hsa-mir-224, hsa-mir-18a, hsa-mir-514a-3, hsa-mir-191, hsa-mir-30c-2, hsa-mir-330, hsa-mir-519d, hsa-mir-378e, hsa-mir-638, hsa-mir-767, hsa-mir-17, hsa-mir-18b, hsa-mir-1302-4, hsa-mir-524, hsa-mir-130b, hsa-mir-101-1, hsa-mir-411, hsa-mir-148a, hsa-mir-106a, hsa-mir-551a, hsa-mir-874, hsa-mir-1224, hsa-mir-600,
hsa-mir-570, hsa-mir-302c, hsa-mir-520c, hsa-mir-498, hsa-mir-378b, hsa-mir-433, hsa-mir-4257, hsa-mir-542, hsa-mir-376a-2, hsa-mir-509-1, hsa-mir-526a-2, hsa-mir-769, hsa-mir-181a-1, hsa-mir-27b, hsa-mir-103b-1, hsa-mir-658, hsa-mir-661, hsa-mir-557, hsa-mir-630, hsa-mir-1273c, hsa-mir-193b, hsa-mir-1303, hsa-mir-450b, hsa-mir-514a-1, hsa-mir-575,
hsa-mir-10b, hsa-mir-3148, hsa-mir-505, hsa-mir-873, hsa-mir-590, hsa-mir-208b, hsa-mir-181b-2, hsa-mir-616, hsa-mir-30b, hsa-mir-198, hsa-mir-1260a, hsa-mir-26a-2, hsa-mir-24-1, hsa-mir-1180, hsa-mir-1231, hsa-mir-495, hsa-mir-335, hsa-mir-660, hsa-mir-190b, hsa-mir-204, hsa-mir-454, hsa-mir-615, hsa-mir-515-2, hsa-mir-153-1, hsa-mir-26a-1,
hsa-mir-599, hsa-mir-1909, hsa-mir-409, hsa-mir-526a-1, hsa-mir-1323, hsa-mir-944, hsa-mir-2861, hsa-let-7f-2, hsa-mir-378g, hsa-mir-328, hsa-mir-105-1, hsa-mir-583, hsa-mir-3130-1, hsa-mir-487a, hsa-mir-378a, hsa-mir-523, hsa-mir-603, hsa-mir-107, hsa-mir-1302-7, hsa-mir-511, hsa-mir-518c, hsa-mir-370, hsa-mir-299, hsa-mir-339, hsa-mir-320b-1,
hsa-mir-744, hsa-mir-98, hsa-mir-885, hsa-mir-648, hsa-mir-22, hsa-mir-320c-2, hsa-mir-103b-2, hsa-mir-106b, hsa-mir-605, hsa-mir-128-2, hsa-mir-642a, hsa-mir-589, hsa-mir-367, hsa-mir-450a-2, hsa-mir-365b, hsa-mir-431, hsa-mir-1302-8, hsa-mir-342, hsa-mir-3179-3, hsa-mir-345, hsa-mir-637, hsa-mir-15a, hsa-mir-142, hsa-mir-1275, hsa-mir-362,
hsa-mir-133a-1, hsa-mir-548c, hsa-mir-329-2, hsa-mir-301a, hsa-mir-25, hsa-mir-199a-2, hsa-mir-1302-2, hsa-mir-30d, hsa-mir-33b, hsa-mir-1245b, hsa-mir-183, hsa-let-7g, hsa-mir-520b, hsa-mir-610, hsa-mir-624, hsa-mir-125b-2, hsa-mir-510, hsa-mir-518a-1, hsa-mir-338, hsa-mir-320c-1, hsa-mir-486-1, hsa-mir-516a-1, hsa-mir-490, hsa-mir-124-3, hsa-mir-1249,
hsa-mir-92b, hsa-mir-182, hsa-mir-200a, hsa-mir-302b, hsa-mir-340, hsa-mir-548d-1, hsa-mir-619, hsa-mir-320d-1, hsa-mir-544a, hsa-mir-1227, hsa-mir-564, hsa-mir-548a-2, hsa-mir-520f, hsa-mir-206, hsa-mir-151a, hsa-mir-938, hsa-mir-646, hsa-mir-216a, hsa-mir-550a-2, hsa-mir-218-1, hsa-mir-548a-3, hsa-let-7b, hsa-mir-614, hsa-mir-617, hsa-mir-487b,
hsa-mir-1258, hsa-mir-221, hsa-mir-135b, hsa-mir-485, hsa-mir-34c, hsa-mir-210, hsa-mir-494, hsa-mir-1236, hsa-mir-1915, hsa-mir-141, hsa-mir-31, hsa-mir-33a, hsa-mir-181d, hsa-mir-650, hsa-mir-194-1, hsa-mir-941-1, hsa-mir-29c, hsa-mir-662, hsa-mir-26b, hsa-mir-30c-1, hsa-mir-513a-2, hsa-mir-545, hsa-mir-132, hsa-mir-484, hsa-mir-9-3,
hsa-mir-941-4, hsa-mir-516a-2, hsa-mir-100, hsa-mir-1179, hsa-mir-552, hsa-mir-212, hsa-mir-376a-1, hsa-mir-410, hsa-mir-1469, hsa-mir-3196, hsa-mir-196a-1, hsa-mir-134, hsa-mir-216b, hsa-mir-2110, hsa-mir-450a-1, hsa-mir-525, hsa-mir-146a, hsa-mir-9-2, hsa-mir-1229, hsa-mir-516b-2, hsa-mir-1305, hsa-mir-137, hsa-let-7a-2, hsa-let-7c, hsa-mir-668,
hsa-mir-601, hsa-mir-942, hsa-mir-208a, hsa-mir-187, hsa-mir-145, hsa-mir-451b, hsa-mir-302f, hsa-mir-612, hsa-mir-449a, hsa-mir-711, hsa-mir-150, hsa-mir-24-2, hsa-mir-122, hsa-mir-758, hsa-let-7i, hsa-mir-101-2, hsa-mir-3179-1, hsa-let-7e, hsa-mir-657, hsa-mir-1266, hsa-mir-186, hsa-mir-627, hsa-mir-506, hsa-mir-1287, hsa-mir-1299,
hsa-mir-518f, hsa-mir-192, hsa-mir-378d-2, hsa-mir-1302-5, hsa-mir-1302-3, hsa-mir-512-1, hsa-mir-513a-1, hsa-mir-211, hsa-mir-376b, hsa-mir-149, hsa-mir-584, hsa-mir-7-1, hsa-mir-34b, hsa-mir-659, hsa-mir-200c, hsa-mir-595, hsa-mir-622, hsa-mir-671, hsa-mir-629, hsa-mir-222, hsa-mir-1245a, hsa-mir-632, hsa-mir-550b-1, hsa-mir-16-1, hsa-mir-520g,
hsa-mir-374b, hsa-mir-138-1, hsa-mir-376c, hsa-mir-23a, hsa-mir-935, hsa-mir-188, hsa-mir-4306, hsa-mir-29b-2, hsa-mir-509-2, hsa-mir-92a-2, hsa-mir-561, hsa-mir-499a, hsa-mir-1271, hsa-mir-577, hsa-mir-517c, hsa-let-7d, hsa-mir-1207, hsa-mir-518e, hsa-mir-127, hsa-mir-29a, hsa-mir-1471, hsa-mir-147a, hsa-mir-377, hsa-mir-32, hsa-mir-140,
hsa-mir-124-1, hsa-mir-373, hsa-mir-520h, hsa-mir-181a-2, hsa-mir-300, hsa-mir-96, hsa-mir-582, hsa-mir-10a, hsa-mir-503, hsa-mir-195, hsa-mir-569, hsa-mir-375, hsa-mir-302e, hsa-mir-574, hsa-mir-512-2, hsa-mir-181c, hsa-mir-449c, hsa-mir-21, hsa-mir-99a, hsa-mir-933, hsa-mir-382, hsa-mir-320d-2, hsa-mir-451a, hsa-mir-194-2, hsa-mir-521-2,
hsa-mir-422a, hsa-mir-297, hsa-mir-23b, hsa-mir-130a, hsa-mir-596, hsa-mir-378h, hsa-mir-1322, hsa-mir-941-3, hsa-mir-517a, hsa-mir-513c, hsa-mir-383, hsa-mir-425, hsa-mir-516b-1, hsa-mir-30a, hsa-mir-30e, hsa-mir-766, hsa-mir-155, hsa-mir-491, hsa-mir-215, hsa-mir-567, hsa-mir-501, hsa-mir-3179-2, hsa-mir-29b-1, hsa-mir-329-1, hsa-mir-3130-2,
hsa-mir-642b, hsa-mir-519b, hsa-mir-325, hsa-mir-492, hsa-mir-361, hsa-mir-654, hsa-mir-593, hsa-mir-499b, hsa-mir-502, hsa-mir-324, hsa-mir-508, hsa-mir-647, hsa-mir-522, hsa-mir-218-2, hsa-mir-1302-6, hsa-mir-363, hsa-mir-372, hsa-mir-655, hsa-mir-138-2, hsa-mir-185, hsa-mir-423, hsa-mir-301b, hsa-mir-1183, hsa-mir-105-2, hsa-mir-103a-2,
hsa-mir-708, hsa-mir-93, hsa-mir-488, hsa-mir-518b, hsa-mir-421, hsa-mir-202, hsa-mir-1247, hsa-mir-520a, hsa-mir-147b, hsa-mir-602, hsa-mir-19b-1, hsa-mir-1286, hsa-mir-550b-2, hsa-mir-507, hsa-mir-1246, hsa-mir-922, hsa-mir-527, hsa-mir-99b, hsa-mir-153-2, hsa-mir-572, hsa-mir-1-2, hsa-let-7a-3, hsa-mir-323b, hsa-mir-197, hsa-mir-635,
hsa-mir-379, hsa-mir-652, hsa-mir-1285-1, hsa-mir-515-1, hsa-mir-621, hsa-mir-520d, hsa-mir-519a-1, hsa-mir-518a-2, hsa-mir-452, hsa-mir-371a, hsa-mir-384, hsa-mir-1-1, hsa-mir-1181, hsa-mir-378c, hsa-mir-152, hsa-mir-513b, hsa-mir-320b-2, hsa-mir-184, hsa-mir-103a-1, hsa-mir-489, hsa-mir-548b, hsa-mir-92a-1, hsa-mir-126, hsa-mir-200b, hsa-mir-125a,
hsa-mir-591, hsa-mir-331, hsa-mir-135a-2, hsa-mir-532, hsa-mir-3940, hsa-mir-136, hsa-mir-199a-1, hsa-mir-611, hsa-mir-424, hsa-mir-7-2, hsa-mir-7-3, hsa-mir-346, hsa-mir-663a, hsa-mir-497, hsa-mir-539, hsa-mir-181b-1, hsa-mir-374a, hsa-mir-1290, hsa-mir-592, hsa-mir-483, hsa-mir-718, hsa-mir-519c, hsa-mir-217, hsa-mir-550a-3, hsa-mir-296,
hsa-mir-1228, hsa-mir-625, hsa-mir-548a-1, hsa-mir-378f, hsa-mir-1301, hsa-mir-519a-2, hsa-mir-337, hsa-mir-196a-2, hsa-mir-1827, hsa-mir-302d, hsa-mir-526b, hsa-mir-1296, hsa-mir-636, hsa-mir-190a, hsa-mir-129-2, hsa-mir-302a, hsa-mir-135a-1, hsa-mir-640, hsa-mir-151b, hsa-mir-2355, hsa-mir-139, hsa-mir-34a, hsa-mir-663b, hsa-mir-28, hsa-mir-326,
hsa-mir-20a, hsa-mir-455, hsa-mir-154, hsa-mir-133a-2, hsa-mir-196b, hsa-mir-765, hsa-mir-520e, hsa-mir-16-2, hsa-mir-298, hsa-mir-378d-1, hsa-mir-19a, hsa-mir-1256, hsa-mir-544b, hsa-mir-125b-1, hsa-mir-365a, hsa-mir-1302-1, hsa-let-7a-1, hsa-let-7f-1, hsa-mir-519e, hsa-mir-521-1, hsa-mir-500a, hsa-mir-95, hsa-mir-1202, hsa-mir-9-1, hsa-mir-320e,
hsa-mir-15b, hsa-mir-608, hsa-mir-144, hsa-mir-223, hsa-mir-448, hsa-mir-760, hsa-mir-641, hsa-mir-1233-2, hsa-mir-19b-2, hsa-mir-548d-2, hsa-mir-432, hsa-mir-493, hsa-mir-675, hsa-mir-500b, hsa-mir-214, hsa-mir-323a, hsa-mir-193a, hsa-mir-3151, hsa-mir-1285-2, hsa-mir-429, hsa-mir-633, hsa-mir-199b, hsa-mir-20b, hsa-mir-1297, hsa-mir-369,
hsa-mir-514a-2, hsa-mir-143, hsa-mir-378i, hsa-mir-146b, hsa-mir-1233-1, hsa-mir-598, hsa-mir-509-3, hsa-mir-628, hsa-mir-124-2, hsa-mir-27a, hsa-mir-449b, hsa-mir-205, hsa-mir-504, hsa-mir-1293, hsa-mir-148b, hsa-mir-3186, hsa-mir-129-1
